Organism: Homo sapiens
Source: Harmonizome dataset GeneRIF Biological Term Annotations
Set type: biological term
Association: gene-biological term associations from literature-supported statements describing functions of genes
Measurement: association by literature curation

Genes (47):
- BBC3 (BCL2 binding component 3)
- JUN (Jun proto-oncogene, AP-1 transcription factor subunit)
- DDIT3 (DNA damage inducible transcript 3)
- BCL2L1 (BCL2 like 1)
- FAS (Fas cell surface death receptor)
- PMAIP1 (phorbol-12-myristate-13-acetate-induced protein 1)
- MIR221 (microRNA 221)
- MYC (MYC proto-oncogene, bHLH transcription factor)
- ESR2 (estrogen receptor 2)
- MAPK8 (mitogen-activated protein kinase 8)
- BCL2L11 (BCL2 like 11)
- PIK3CG (phosphatidylinositol-4,5-bisphosphate 3-kinase catalytic subunit gamma)
- WWOX (WW domain containing oxidoreductase)
- CDKN2A (cyclin dependent kinase inhibitor 2A)
- PDX1 (pancreatic and duodenal homeobox 1)
- BAD (BCL2 associated agonist of cell death)
- TP63 (tumor protein p63)
- HSPB2 (heat shock protein family B (small) member 2)
- MAP4K3 (mitogen-activated protein kinase kinase kinase kinase 3)
- F2R (coagulation factor II thrombin receptor)
- CDKN1A (cyclin dependent kinase inhibitor 1A)
- HDAC3 (histone deacetylase 3)
- BID (BH3 interacting domain death agonist)
- TP53 (tumor protein p53)
- BANP (BTG3 associated nuclear protein)
- SP1 (Sp1 transcription factor)
- ATF4 (activating transcription factor 4)
- MYB (MYB proto-oncogene, transcription factor)
- IRF1 (interferon regulatory factor 1)
- PAK1 (p21 (RAC1) activated kinase 1)
- SOX4 (SRY-box transcription factor 4)
- ERBB2 (erb-b2 receptor tyrosine kinase 2)
- BAK1 (BCL2 antagonist/killer 1)
- BAX (BCL2 associated X, apoptosis regulator)
- AKT1 (AKT serine/threonine kinase 1)
- MIR34A (microRNA 34a)
- SNAI2 (snail family transcriptional repressor 2)
- TP73 (tumor protein p73)
- MCL1 (MCL1 apoptosis regulator, BCL2 family member)
- ELANE (elastase, neutrophil expressed)
- BCL2 (BCL2 apoptosis regulator)
- MIR222 (microRNA 222)
- XAF1 (XIAP associated factor 1)
- TOMM22 (translocase of outer mitochondrial membrane 22)
- FOXO3 (forkhead box O3)
- MIR149 (microRNA 149)
- TGFB1 (transforming growth factor beta 1)

Gene list: puma
